Organism: Macaca mulatta
Source: Gene Ontology annotations
Aspect: biological process
Evidence codes: IBA biological aspect of ancestor; IEA electronic annotation

Genes annotated directly (2):
- UPP1: involved in, IEA; IBA
- UPP2: involved in, IBA; IEA

GO term: uridine catabolic process
The chemical reactions and pathways resulting in the breakdown of uridine, uracil riboside, a ribonucleoside very widely distributed but occurring almost entirely as phosphoric esters in ribonucleotides and ribonucleic acids.
Identifier: GO:0006218
Synonyms: uridine breakdown; uridine catabolism; uridine degradation
Parent terms: is a uridine metabolic process; is a pyrimidine ribonucleoside catabolic process
